Disease: focal segmental glomerulosclerosis 1
Species: Caenorhabditis elegans
Database: Alliance of Genome Resources disease annotations
Description: A focal segmental glomerulosclerosis that has material basis in an autosomal dominant mutation of the ACTN4 gene on chromosome 19q13.2.
Identifier: DOID:0111128
Synonyms: focal sclerosis with hyalinosis; FSGS1
Parent terms: is a autosomal dominant disease; is a focal segmental glomerulosclerosis
Evidence codes: IEA electronic annotation

Associated genes (2):
- acn-1 (Inactive angiotensin-converting enzyme-related protein): implicated via orthology, IEA based on Ace (Rno)
- atn-1 (Alpha-actinin, sarcomeric): implicated via orthology, IEA based on ACTN4 (Hsa), Actn (Dme), Actn4 (Mmu)
